GO term: sensory organ morphogenesis
Species: Caenorhabditis elegans
Database: Gene Ontology annotations
Description: Morphogenesis of a sensory organ. A sensory organ is defined as a tissue or set of tissues that work together to receive and transmit signals from external or internal stimuli. Morphogenesis is the process in which anatomical structures are generated and organized. Organs are commonly observed as visibly distinct structures, but may also exist as loosely associated clusters of cells that work together to perform a specific function or functions.
Identifier: GO:0090596
Parent terms: is a animal organ morphogenesis; part of sensory organ development
Child terms with annotated genes: eye morphogenesis (3); nematode male tail mating organ morphogenesis (25)
Aspect: biological process
Evidence codes: IEA electronic annotation

Genes annotated directly (2):
- sma-3 (Dwarfin sma-3): involved in, IEA
- vab-3 (Paired box protein 6 homolog): involved in, IEA

Further genes annotated to more specific terms (27):
- mab-21 (Protein male abnormal 21)
- ptr-4 (SSD domain-containing protein)
- eff-1 (Protein kinase domain-containing protein)
- sin-3 (Paired amphipathic helix protein sin-3)
- ptr-1 (SSD domain-containing protein)
- plx-1 (Sema domain-containing protein)
- smp-1 (Sema domain-containing protein;Semaphorin-1A)
- ptr-2 (SSD domain-containing protein)
- sma-2 (Dwarfin sma-2;MH2 domain-containing protein)
- wrt-1 (Warthog protein 1 N-product)
- wrt-4 (Warthog protein 4 N-product)
- mab-20 (Semaphorin-2A)
- grd-9 (Ground-like domain-containing protein)
- clec-78 (C-type LECtin)
- hpl-2 (Chromobox protein homolog hpl-2)
- ptr-23 (SSD domain-containing protein)
- ptr-18 (Patched-related protein 18)
- spd-1 (Protein regulator of cytokinesis 1)
- grd-1 (Ground-like domain-containing protein)
- smp-2 (Sema domain-containing protein)
- pdi-3 (Protein disulfide-isomerase)
- ptr-20 (SSD domain-containing protein)
- mab-5 (Homeobox protein mab-5)
- grd-2 (Ground-like domain-containing protein)
- Y46G5A.29 (uncharacterized protein)
- grd-8 (Ground-like domain-containing protein)
- qua-1 (Protein qua-1)
